GO term: cell recognition
Species: Xenopus tropicalis
Database: Gene Ontology annotations
Description: The process in which a cell in an organism interprets its surroundings.
Identifier: GO:0008037
Synonyms: recognition of surroundings by cell
Parent terms: is a cellular process
Child terms with annotated genes: phagocytosis, recognition (2); neuron recognition (7); cell-cell recognition (18)
Aspect: biological process
Evidence codes: IBA biological aspect of ancestor

Genes annotated directly (3):
- crtam (cytotoxic and regulatory T cell molecule): involved in, IBA
- cadm1 (cell adhesion molecule 1): involved in, IBA
- LOC101734126 (cell adhesion molecule 2-like): involved in, IBA

Further genes annotated to more specific terms (27):
LOC100489487, izumo1.2, colec12, scarb1, nptn, LOC100493300, zp3, zp4, robo1, zpbp2, LOC101732506, crtac1, nexn, LOC100493140, LOC100494768, zp4.2, LOC100492973, zp3.2, dscaml1, st6galnac6, LOC105947920, bsg, tmem81, prf1, izumo1,
zp2, myot
